Organism: Homo sapiens
Source: Harmonizome dataset DisGeNET Gene-Phenotype Associations
Set type: phenotype
Association: gene-phenotype associations curated from genetic association studies
Measurement: genetic association by data aggregation from genome-wide association and other genetic association studies

Genes (38):
- EXOSC3 (exosome component 3)
- CARS1 (cysteinyl-tRNA synthetase 1)
- TPP1 (tripeptidyl peptidase 1)
- GABRG2 (gamma-aminobutyric acid type A receptor subunit gamma2)
- KCNK4 (potassium two pore domain channel subfamily K member 4)
- THRA (thyroid hormone receptor alpha)
- RNASEH2C (ribonuclease H2 subunit C)
- PAX6 (paired box 6)
- PHIP (PHIP subunit of CUL4-Ring ligase complex)
- PSMC3 (proteasome 26S subunit, ATPase 3)
- MSL3 (MSL complex subunit 3)
- NUBPL (NUBP iron-sulfur cluster assembly factor, mitochondrial)
- KIF7 (kinesin family member 7)
- SCN9A (sodium voltage-gated channel alpha subunit 9)
- COQ8A (coenzyme Q8A)
- SCN1B (sodium voltage-gated channel beta subunit 1)
- IRAK1BP1 (interleukin 1 receptor associated kinase 1 binding protein 1)
- TCF20 (transcription factor 20)
- DHX37 (DEAH-box helicase 37)
- GNB1 (G protein subunit beta 1)
- TBC1D24 (TBC1 domain family member 24)
- SCN2A (sodium voltage-gated channel alpha subunit 2)
- RAC3 (Rac family small GTPase 3)
- SLC25A15 (solute carrier family 25 member 15)
- SCN1A (sodium voltage-gated channel alpha subunit 1)
- ZNF407 (zinc finger protein 407)
- DDOST (dolichyl-diphosphooligosaccharide--protein glycosyltransferase non-catalytic subunit)
- DLD (dihydrolipoamide dehydrogenase)
- SKIC3 (SKI3 subunit of superkiller complex)
- MYSM1 (Myb like, SWIRM and MPN domains 1)
- PCDH19 (protocadherin 19)
- STXBP1 (syntaxin binding protein 1)
- SOX2 (SRY-box transcription factor 2)
- ETHE1 (ETHE1 persulfide dioxygenase)
- NSD2 (nuclear receptor binding SET domain protein 2)
- SRD5A3 (steroid 5 alpha-reductase 3)
- ACTL6B (actin like 6B)
- GABRA1 (gamma-aminobutyric acid type A receptor subunit alpha1)

Gene list: Neurodevelopmental Delay
Link: https://www.disgenet.org/browser/0/1/0/C4022738
